Organism: Homo sapiens
Source: Enrichr library Jensen TISSUES
Set type: genes or proteins expressed in a tissue or cell type
Resource: http://tissues.jensenlab.org/

Genes (15):
CD33, CLC, ANPEP, CEBPE, G6PC3, ITGAM, HAX1, CSF3, PRAM1, FUT4, CD34, MPO, CSF2, IL3, CSF3R

Set: Myelocyte
